Transcription factor: NPAS4 (neuronal PAS domain protein 4)
Species: Homo sapiens
Database: ChEA3 tissue library, colon
Content: genes co-expressed with the factor in samples of this tissue

Co-expressed genes (300):
RP5-892F13.2 SEPHS1P6 THUMPD3P1 MC5R RP11-130L8.3 CNOT6LP1 RP11-566K19.5 BANF1P3 OR6R2P EEF1A1P31 SYCE2 SNX25P1 BLZF2P SHMT1P1 CTD-2158P22.1 AC078899.1 RP11-270C12.3 GDF10 KCNA2 RPL6P27 FCRLB RP11-231C18.3 CTC-359D24.3 NF1P9 SUMO4
GPX1P2 RPS7P11 TEX101 FOXD3 GNAQP1 NPM1P29 HOXB4 SLC2A3P4 RNASE10 BRD7P4 RSL24D1P1 TMEM86A RP11-446E9.1 C19orf44 AL049829.1 RPS7P1 PCDHB10 AC002310.11 SOX15 CSDC2 FAM120A2P FOXO6 STON1-GTF2A1L ZNF728 TUBE1
CD200R1 SUGT1P1 TSSK3 H3-7 LVRN GOLGA8J SRL SSR4P1 KCND1 TCEANC GTF2IRD2P1 DOK6 RP11-61N20.3 RP11-15J10.1 RP11-492D6.3 THAP8 CTD-2554C21.1 CUX2 KLHL26 ADAMTS8 RPL21 SETP5 KCNAB1 PRKCE LIPT2
VXN C3orf70 SPMIP8 RP11-473P24.2 RPL21P122 PEAK3 EEF1A1P6 SMPX RPL13AP25 CAND2 TCAM1P RPS10P3 ZNF274 FRMPD1 MAPK4 ADAMTS17 TRIM58 RP11-51L5.7 IHO1 SYNGR3 RPL7P21 OLFM2 GPR141 SLC2A9 AF131216.1
CROCCP3 PTPRVP RP11-308D16.2 PCDHGB5 MICE AC006033.22 SETDB1 DLG2 MAP3K14 C10orf143 LURAP1 RP11-146N23.1 RPL32P3 SNHG33 RP11-488C13.1 ZFP28 ZNF449 PRDM6 ANO2 CTD-2192J16.24 TRO RBM43 RTL5 OLFML2B ANKRD33B
EMC3-AS1 ZNF155 RP11-177C12.1 NUDT17 AGAP1 STAC CLEC4E OSR2 RP11-1012A1.4 RPL23A CTD-3105H18.16 NOTO RPL7P23 NKX3-2 RP11-492M19.3 HOATZ RPL30P6 KLHL5 GPLD1 PABPC1P4 FAM27E3 ERMN PRELP C8orf58 CEP83
MAGED4 RP11-44D5.1 BLTP3A COPZ2 NFRKB JAM2 DIP2C ZMAT1 GPX1P1 MYO18A AP000351.4 FRY SESTD1 MTND4LP20 ST3GAL3 EBAG9 LONRF2 WNT9B LRCH2 AC110615.1 FXYD6P3 CDS2 PCDHGA1 CST9LP1 ZBTB44
RP4-810F7.1 LY6H CTD-2207O23.3 TMEM67 SIMC1 FUZ GTF2A1L CDON RP11-356M17.1 AC016712.1 FSD2 NPM1P14 EPHA3 ZNF561 CHRNB1 RP4-775C13.2 AC091813.2 JHY GALNT16 DENND2B NINL RP11-74M13.6 PKD1P1 ZNF579 FBXL9P
SGCG MTND4LP21 ADGRG2 SSC5D RP11-56P9.8 SHC3 EBF4 WBP1L TUBB4BP4 LCE3B TMPPE RP11-437B10.1 RP11-170L9.1 RP4-724P12.2 CAMK2B PTGIR RBMX PPP1R16B LIAS TIMM9P3 RP11-701H24.9 HOXA1 RP1-313L4.4 MTCL2 NTN1
CTD-2336O2.4 DPP6 HLCS MTND2P39 RP11-795F19.5 HDAC4 MPG RP11-928F19.3 DLX2 ZNF211 ARVCF AC097499.2 CSKMT MTCO2P23 NACC2 GP1BB NOP58 RP11-359P18.6 ABL1 DMGDH UBAP2 PRICKLE1 SPATA33 FMO4 ZNF658B
OR12D1 CABP4 LRRC42 EFCAB7 NOP56 ZNF418 IFT46 CDC5L OR51H2P HSPB7 RP11-1023L17.2 QTGAL RP11-174O3.3 RSF1 UPRT FMN2 ZNF699 RP11-332E19.1 RPS4XP22 RP11-15J23.1 RP3-389A20.2 FAM107A RP11-476J6.1 OR7L1P KLF15
KCTD7 NDUFA5P7 RP11-93B21.1 RP11-843B15.3 AC011233.2 RP11-529A4.10 RP11-810F22.1 RP11-478L17.1 RP3-433G13.1 RP11-561G1.3 CTD-2537L20.1 AC009161.1 RP3-377O6.2 TRMT112P5 RP11-107P7.2 GS1-115M3.4 RP13-177J6.1 RP13-177J6.2 RP6-166C19.22 AP000457.2 CTC-258N23.3 GU182354.5 H2ACP1 RP13-146A14.1 RP4-655L22.5
